Organism: Mus musculus
Source: RegNetwork

Targets (36):
- Ccnh (cyclin H)
- Ccnt1 (cyclin T1)
- Cdk7 (cyclin dependent kinase 7)
- Ctdp1 (CTD phosphatase subunit 1)
- Eloa (elongin A)
- Elob (elongin B)
- Eloc (elongin C)
- Ercc2 (excision repair cross-complementing rodent repair deficiency, complementation group 2)
- Ercc3 (excision repair cross-complementing rodent repair deficiency, complementation group 3)
- Gtf2f1 (general transcription factor IIF, polypeptide 1)
- Gtf2f2 (general transcription factor IIF, polypeptide 2)
- Gtf2h3 (general transcription factor IIH, polypeptide 3)
- Gtf2h4 (general transcription factor II H, polypeptide 4)
- Ivns1abp (influenza virus NS1A binding protein)
- Jarid2 (jumonji and AT-rich interaction domain containing 2)
- Mnat1 (menage a trois 1)
- Mtf2 (metal response element binding transcription factor 2)
- Ncbp1 (nuclear cap binding protein subunit 1)
- Ncbp2 (nuclear cap binding protein subunit 2)
- Nelfb (negative elongation factor complex member B)
- Nelfe (negative elongation factor complex member E, Rdbp)
- Omp (olfactory marker protein)
- Polr2b (polymerase (RNA) II (DNA directed) polypeptide B)
- Polr2d (polymerase (RNA) II (DNA directed) polypeptide D)
- Polr2e (polymerase (RNA) II (DNA directed) polypeptide E)
- Polr2f (polymerase (RNA) II (DNA directed) polypeptide F)
- Polr2g (polymerase (RNA) II (DNA directed) polypeptide G)
- Polr2h (polymerase (RNA) II (DNA directed) polypeptide H)
- Polr2i (polymerase (RNA) II (DNA directed) polypeptide I)
- Polr2j (polymerase (RNA) II (DNA directed) polypeptide J)
- Polr2k (polymerase (RNA) II (DNA directed) polypeptide K)
- Polr2l (polymerase (RNA) II (DNA directed) polypeptide L)
- Sh3gl1 (SH3-domain GRB2-like 1)
- Supt4a (SPT4A, DSIF elongation factor subunit)
- Supt5 (suppressor of Ty 5, DSIF elongation factor subunit)
- Tcea1 (transcription elongation factor A (SII) 1)

Regulator: Ell (elongation factor RNA polymerase II)
